# Propanedioate

Organism: Homo sapiens
Source: DSigDB
Evidence: text mining of abstracts

Genes named with it (11):
- GINS1 (GINS complex subunit 1): PMID 22428036, 22428036, 20074555, 20074555, 22589546, 21221723
- CFB (complement factor B): PMID 23514197, 24115143, 23519323, 23401149, 24987791, 20301136
- KAT8 (lysine acetyltransferase 8): PMID 22092059, 24730683, 24132049, 24032994, 22486151, 20450174
- GPX1 (glutathione peroxidase 1): PMID 25022386, 20664701, 24012532, 21323509, 21833537, 21649718
- ATP8A2 (ATPase phospholipid transporting 8A2): PMID 21035133, 19695309, 21166644, 20171189, 22653377, 22247508
- TNF (tumor necrosis factor): PMID 21371748, 21719546, 22985959, 20813166, 20545756
- DECR1 (2,4-dienoyl-CoA reductase 1): PMID 20074555, 23839498, 22987115, 21221723, 21421657, 22417422
- NDUFA5 (NADH:ubiquinone oxidoreductase subunit A5): PMID 21166644, 20813124, 21659507, 22086148, 20724705
- SLC7A1 (solute carrier family 7 member 1): PMID 20188726, 25022386, 24638362, 22411701, 20584819, 24338046
- MPO (myeloperoxidase): PMID 21509948, 21081863, 20887767, 21719546, 24338046
- SLC13A3 (solute carrier family 13 member 3): PMID 24808185, 20813124, 20813124, 21865262, 22875277
